# Schizophrenia and related disorders

Organism: Homo sapiens
Source: DisGeNET, all sources
Class: Disease or Syndrome

Score 0.3 or more (9):
ARVCF, CYP1A2, CYP2D6, CYP3A5, FUT8, IL1RAPL1, DLG2-AS1, DLG2, SYN3

Score below 0.1, mostly text-mined (11):
DISC1 COMT SLC6A3 BDNF ACE DRD4 GAD1 GRIA1 HTR2A ABCB1 SLC18A2

UMLS: C0809983
